# uracil catabolic process

Organism: Dictyostelium discoideum
Source: Gene Ontology annotations
Aspect: biological process
Evidence codes: IBA biological aspect of ancestor; ISS sequence or structural similarity

The chemical reactions and pathways resulting in the breakdown of uracil, 2,4-dioxopyrimidine, one of the pyrimidine bases occurring in RNA, but not in DNA.

Genes annotated directly (1):
- pyd1 (dihydropyrimidine dehydrogenase): involved in, ISS; IBA

Identifier: GO:0006212
Synonyms: uracil breakdown; uracil catabolism; uracil degradation
Parent terms: is a pyrimidine nucleobase catabolic process; is a uracil metabolic process
